BMP receptor activity (GO:0098821)
Homo sapiens, miEAA, GO Annotations indirect mature

microRNAs (228):
hsa-miR-561-3p, hsa-miR-623, hsa-miR-106b-5p, hsa-miR-637, hsa-miR-3616-5p, hsa-miR-6134, hsa-miR-1276, hsa-miR-885-3p, hsa-miR-29a-5p, hsa-miR-5584-5p, hsa-miR-656-3p, hsa-miR-203a-3p, hsa-miR-450b-3p, hsa-miR-100-3p, hsa-miR-128-3p, hsa-miR-6756-3p, hsa-miR-4751, hsa-miR-181d-5p, hsa-miR-27a-3p, hsa-miR-6783-3p, hsa-miR-4279, hsa-miR-363-3p, hsa-miR-130a-3p, hsa-miR-302d-5p, hsa-miR-6860,
hsa-miR-25-3p, hsa-miR-6747-3p, hsa-miR-192-5p, hsa-miR-215-5p, hsa-miR-5006-3p, hsa-miR-302b-5p, hsa-miR-3689d, hsa-miR-204-5p, hsa-miR-452-5p, hsa-miR-6867-5p, hsa-miR-7110-3p, hsa-miR-580-3p, hsa-miR-181c-5p, hsa-miR-519d-5p, hsa-miR-128-2-5p, hsa-miR-5695, hsa-miR-26b-5p, hsa-miR-20a-5p, hsa-miR-574-5p, hsa-miR-17-5p, hsa-miR-92a-3p, hsa-miR-27b-3p, hsa-miR-6086, hsa-miR-4697-5p, hsa-miR-6800-3p,
hsa-miR-4722-3p, hsa-miR-1281, hsa-miR-21-5p, hsa-miR-515-5p, hsa-miR-3192-3p, hsa-miR-5011-5p, hsa-miR-548n, hsa-miR-125b-1-3p, hsa-miR-26a-5p, hsa-miR-6809-5p, hsa-miR-5189-5p, hsa-miR-20b-5p, hsa-miR-10b-5p, hsa-miR-548aw, hsa-miR-940, hsa-miR-100-5p, hsa-miR-34a-3p, hsa-miR-1247-3p, hsa-miR-32-5p, hsa-miR-3187-5p, hsa-miR-6787-3p, hsa-miR-4768-5p, hsa-miR-15b-5p, hsa-miR-6742-3p, hsa-miR-16-5p,
hsa-miR-124-3p, hsa-miR-3153, hsa-miR-6816-3p, hsa-miR-4676-3p, hsa-miR-10a-5p, hsa-miR-302c-3p, hsa-miR-548ag, hsa-miR-504-5p, hsa-miR-5787, hsa-miR-128-1-5p, hsa-miR-377-5p, hsa-miR-3127-3p, hsa-miR-6829-3p, hsa-miR-4716-5p, hsa-miR-1468-3p, hsa-miR-2278, hsa-miR-4695-3p, hsa-miR-552-5p, hsa-miR-499b-3p, hsa-miR-211-5p, hsa-miR-335-5p, hsa-miR-23a-5p, hsa-miR-7160-5p, hsa-miR-6808-5p, hsa-miR-1343-3p,
hsa-miR-519d-3p, hsa-miR-6506-5p, hsa-miR-660-3p, hsa-miR-92b-3p, hsa-miR-3140-3p, hsa-miR-23b-5p, hsa-miR-499a-3p, hsa-miR-1197, hsa-miR-550b-3p, hsa-miR-638, hsa-miR-6770-5p, hsa-miR-93-3p, hsa-miR-135a-5p, hsa-miR-7847-3p, hsa-miR-4693-5p, hsa-miR-455-3p, hsa-miR-6733-5p, hsa-miR-223-5p, hsa-miR-4486, hsa-miR-548c-3p, hsa-miR-19a-3p, hsa-miR-6893-5p, hsa-miR-519e-5p, hsa-miR-4713-3p, hsa-miR-510-3p,
hsa-miR-6791-3p, hsa-miR-6873-3p, hsa-miR-1237-5p, hsa-miR-497-5p, hsa-miR-6833-3p, hsa-miR-8485, hsa-miR-6890-3p, hsa-miR-5004-5p, hsa-miR-4753-5p, hsa-miR-573, hsa-miR-548g-5p, hsa-miR-6750-5p, hsa-miR-424-5p, hsa-miR-548aj-5p, hsa-miR-195-5p, hsa-miR-431-5p, hsa-miR-892c-3p, hsa-miR-8080, hsa-miR-6513-3p, hsa-miR-1976, hsa-miR-135b-5p, hsa-miR-4488, hsa-miR-1297, hsa-miR-181a-5p, hsa-miR-6852-5p,
hsa-miR-4762-3p, hsa-miR-9500, hsa-miR-302f, hsa-miR-1304-3p, hsa-miR-612, hsa-miR-6773-5p, hsa-miR-1253, hsa-miR-6838-5p, hsa-miR-19b-3p, hsa-miR-4731-5p, hsa-miR-769-3p, hsa-miR-6851-5p, hsa-miR-4684-5p, hsa-miR-190a-3p, hsa-miR-4521, hsa-miR-1285-3p, hsa-miR-8055, hsa-miR-4311, hsa-miR-548f-5p, hsa-miR-6822-5p, hsa-miR-6727-3p, hsa-miR-4742-3p, hsa-miR-6724-5p, hsa-miR-8062, hsa-miR-5585-3p,
hsa-miR-15a-5p, hsa-miR-302c-5p, hsa-miR-1237-3p, hsa-miR-3920, hsa-miR-296-5p, hsa-miR-4514, hsa-miR-3615, hsa-miR-5088-3p, hsa-miR-4505, hsa-miR-181b-5p, hsa-miR-6848-5p, hsa-miR-6880-5p, hsa-miR-583, hsa-miR-548ba, hsa-miR-766-5p, hsa-miR-570-5p, hsa-miR-1277-5p, hsa-miR-5692a, hsa-miR-7-5p, hsa-miR-186-5p, hsa-miR-4692, hsa-miR-619-5p, hsa-miR-129-5p, hsa-miR-6802-3p, hsa-miR-490-5p,
hsa-miR-4485-5p, hsa-miR-103a-2-5p, hsa-miR-765, hsa-miR-548l, hsa-miR-511-3p, hsa-miR-6832-3p, hsa-miR-6817-3p, hsa-miR-548t-5p, hsa-miR-6877-5p, hsa-miR-1264, hsa-miR-367-3p, hsa-miR-548ai, hsa-miR-6739-5p, hsa-miR-378g, hsa-miR-4690-5p, hsa-miR-1224-5p, hsa-miR-6846-5p, hsa-miR-942-5p, hsa-miR-548x-5p, hsa-miR-548az-5p, hsa-miR-4772-3p, hsa-miR-93-5p, hsa-miR-34c-3p, hsa-miR-6736-3p, hsa-miR-139-3p,
hsa-miR-4465, hsa-miR-4755-5p, hsa-miR-153-3p
